Paenibacillus sp. JDR-2: curated Gene Ontology annotations
Source: UniProt-GOA
Evidence codes: IDA direct assay; ISS sequence or structural similarity

cell wall (cellular component, GO:0005618)
- xynA1 (Endo-1,4-beta-xylanase A): located in, IDA PMID:16461704

endo-1,4-beta-xylanase activity (molecular function, GO:0031176)
- xynA1: enables, IDA PMID:16461704

magnesium ion binding (molecular function, GO:0000287)
- Pjdr2_1176 (D-galactonate dehydratase family member Pjdr2_1176): enables, ISS

xylan catabolic process (biological process, GO:0045493)
- xynA1: involved in, IDA PMID:16461704
